Organism: Candidozyma auris
Source: Gene Ontology annotations
Aspect: cellular component
Evidence codes: IEA electronic annotation

Genes annotated directly: located in, IEA (9):
B9J08_000752, B9J08_001173, B9J08_002059, B9J08_002675, B9J08_002917, B9J08_003855, B9J08_004426, B9J08_005042, B9J08_005144

GO term: rDNA heterochromatin
A region of heterochromatin located at the rDNA repeats in a chromosome.
Identifier: GO:0033553
Synonyms: ribosomal DNA heterochromatin
Parent terms: is a heterochromatin
